Organism: Candida parapsilosis CDC317
Source: Gene Ontology annotations
Aspect: cellular component
Evidence codes: IEA electronic annotation

Genes annotated directly (1):
- CDC12 (septin): located in, IEA

GO term: split septin rings
A pair of rings that flank the site of cell division, formed by splitting of the septin ring (or collar) prior to cytokinesis; this double ring structure is thought to trap proteins needed for cytokinesis or the formation of the new membrane or cell wall between the two septin rings. Split septin rings are known to occur in budding yeast cells and probably occur in other cell types as well.
Identifier: GO:0032176
Parent terms: is a septin cytoskeleton; part of cytoskeleton
